# ZNF641 (zinc finger protein 641)

Organism: Homo sapiens
Source: ChEA3 tissue library, osteoblast
Content: genes co-expressed with the factor in samples of this tissue

Co-expressed genes (300):
CSPP1, YTHDC2, DOP1A, ZNF154, GAB1, PEAK1, DCAF17, ADAMTS10, ZNF189, FBXO3, DAAM1, ZNF671, ITSN2, CAPN7, RP11-848P1.9, INPP4A, FEM1B, FAM13B, EOGT, SGMS2, GLS, IDE, ARL14EP, ZNF655, OR2C3,
ZDHHC17, VPS13A, AGL, RNF19A, FHL1, TRAF5, ZNF224, ZRANB1, ARHGAP28, NCOA7, RIMKLB, NCKAP1, HECTD2, MFN1, RALGAPA1, HYCC2, CALHM5, WDR11, ZNF181, TRIM37, PEX1, SLC38A2, LPP, ETAA1, MPDZ,
SERAC1, RNF146, SEPSECS, C1orf198, ETFDH, ZNF614, UBR2, ZNF45, ARHGEF12, RAB30, RRN3P1, ZNF33A, ADD3, MARCKSL1P1, EDIL3, PCDHB13, ZFP3, FAM135A, TTBK2, CDC37L1, SLC30A4, STK38, GOLM2, ZNF662, EMC2,
USP25, SESTD1, ZNF227, AFAP1, PON2, LIMA1, NEO1, PARVA, ZNF234, SPIN3, VCAN, RABGAP1, RALGAPB, ZKSCAN8, FSTL1, SCAF11, ABHD13, ANKRD6, PDE5A, SGMS1, GALNT1, ERCC6, PMS1, RP11-15G8.1, RP11-295P9.13,
RAB3GAP1, ZNF197, TGFBR1, FAM91A1, BMPR1A, ZMAT3, ZNF10, BTN2A3P, CYP1B1, EBLN2, PLEKHG4, SIPA1L2, FHIP2A, AF011889.5, NF1, THBS2, LRRC37A16P, NFIB, PIGK, RNF180, ZNF846, TBCEL, MAN1A2, PPP1R12B, PPM1B,
VPS13B, ZNF529, ST6GAL1, PHLDB2, HERC2P10, SPAST, MBP, TIGD7, TRAPPC11, VPS54, POLK, HEG1, RC3H2, CCN2, JMY, ZNF302, RAVER2, ZNF81, SAXO6, HIVEP1, AHCYL2, ANAPC4, VPS8, MYO6, ZNF235,
MIA3, ANKRD13C, ZNF615, DAPK1, LATS1, RCOR3, PTPRG, ZNF559, ZNF449, EXOC6B, RBP5, VPS50, ZFYVE16, ZNF287, SEL1L, TEAD1, AP4E1, KIDINS220, ATF2, RP3-425C14.6, ZNF624, KIAA1671, DCUN1D1, RGL4, ALPK2,
SLC37A3, HMCN1, RHOT1, SOS2, ZNF491, TRIM4, RIMS1, ATP11B, RP11-219A15.1, GSTA4, N4BP2L2, CLCC1, ZNF226, DPYSL3, ALS2, RP5-1042K10.12, DNAJB14, HMGB3P20, RRAGB, MYLIP, SNRNP48, CACNB4, SUPT7L, NT5C2, ZNF354A,
PHKB, LYSMD4, TRAPPC8, FAT4, TBC1D19, CTD-2623N2.3, METTL14, TBC1D12, SNTB2, TANK, NAA30, FAM8A1, ZFP90, DCAF10, TRAM1, RNF103, ZBTB10, ZFP28, FBXL17, MR1, FNBP4, ZC3H12B, ZNF621, SCYL2, RNFT1,
HEATR5A, VPS36, BCLAF3, HIBCH, ZNF776, FGF14, TNKS2, CALD1, DGKH, FNBP1, SENP6, ROR1, OGA, UBN2, MCC, ZNF28, TJP1, PLCL1, ZHX1, PLEKHA8, B3GALNT1, RCBTB1, OGT, PDLIM5, MON2,
SETD6, IFT80, AKTIP, PLXDC2, ETNK1, CRYZP1, ULK2, THBS3, ERMARD, MYSM1, TRIM13, ZNF549, PTPRM, ATAD2B, REEP3, FYTTD1, FBXO33, RP1-290F12.3, SEPTIN11, CTA-276O3.4, GHR, L3HYPDH, FBXO11, DPP8, EVI5,
TP53INP1, GRAMD2B, CCDC146, TANC1, TMEM168, ZNF280D, SLC9A7P1, ZNF800, PGAP1, SLC12A1, DSTNP1, SH3YL1, ALG13, MOSPD2, GXYLT2, ZNF436, SLC4A4, RANBP17, GABRE, CGGBP1, PKD2, ZNF419, SCP2, VWA8, ATOSA
